Organism: Homo sapiens
Source: miEAA, GO Annotations indirect mature

microRNAs (61):
hsa-miR-1-3p hsa-miR-1-5p hsa-miR-1197 hsa-miR-124-3p hsa-miR-129-5p hsa-miR-1296-5p hsa-miR-141-5p hsa-miR-16-5p hsa-miR-204-5p hsa-miR-21-5p hsa-miR-211-5p hsa-miR-2113 hsa-miR-2116-5p hsa-miR-22-5p hsa-miR-222-3p hsa-miR-223-3p hsa-miR-224-3p hsa-miR-2467-3p hsa-miR-302b-5p hsa-miR-302d-5p hsa-miR-3117-3p hsa-miR-331-5p hsa-miR-33a-5p hsa-miR-33b-5p hsa-miR-34a-5p
hsa-miR-3667-3p hsa-miR-3678-3p hsa-miR-4287 hsa-miR-4317 hsa-miR-4469 hsa-miR-452-3p hsa-miR-4659a-3p hsa-miR-4659b-3p hsa-miR-4677-5p hsa-miR-4678 hsa-miR-4685-3p hsa-miR-4694-3p hsa-miR-483-3p hsa-miR-484 hsa-miR-497-3p hsa-miR-5010-3p hsa-miR-522-3p hsa-miR-548c-3p hsa-miR-567 hsa-miR-587 hsa-miR-589-3p hsa-miR-6509-5p hsa-miR-6715a-3p hsa-miR-6734-3p hsa-miR-6777-3p
hsa-miR-6832-3p hsa-miR-6844 hsa-miR-6845-3p hsa-miR-6867-3p hsa-miR-6868-3p hsa-miR-6873-3p hsa-miR-7113-3p hsa-miR-758-3p hsa-miR-92a-3p hsa-miR-92b-3p hsa-miR-942-5p

microRNA set: regulation of deadenylation-dependent decapping of nuclear-transcribed mRNA (GO:0106288)
